# Unfractionated testicular cells, Testicle

Organism: Mus musculus
Source: singleCellBase
Tissue: Testicle

Markers, PMID 31964773 (1):
- Dazl (deleted in azoospermia-like)

Markers, PMID 31964773 (1):
- Amh (anti-Mullerian hormone)

Markers, PMID 31964773 (1):
Pecam1

Markers, PMID 31964773 (1):
Cd68

Markers, PMID 31964773 (1):
- Cnmd (chondromodulin)

Subtypes: Germ cells; Sertoli Cells; Endothelial cellss; Macrophage; Innate lymphocyte
Papers: Single-cell RNAseq analysis of testicular germ and somatic cell development during the perinatal period
